Organism: Mus musculus
Source: MSigDB 2026.2.Mm, Mammalian Phenotype Ontology

Members (11):
Adgrg2 Bsg Car2 Emx2 Esr1 Hexb Lgr4 Nr0b1 Pax2 Pax8 Slc9a3

Set: MP_ABNORMAL_EFFERENT_DUCTULES_OF_TESTIS_MORPHOLOGY
any structural anomaly in the small seminal ducts that lead from the testis to the head of the epididymis
Exact source: MP:0004728
